Gene list: PTP4A3
Species: Homo sapiens
Database: Harmonizome dataset Hub Proteins Protein-Protein Interactions
Description: protein tyrosine phosphatase type IVA, member 3. This gene encodes a member of the protein-tyrosine phosphatase family. Protein tyrosine phosphatases are cell signaling molecules that play regulatory roles in a variety of cellular processes. Studies of this class of protein tyrosine phosphatase in mice demonstrates that they are prenylated in vivo, suggesting their association with cell plasma membrane. The encoded protein may enhance cell proliferation, and overexpression of this gene has been implicated in tumor metastasis. Alternative splicing results in multiple transcript variants. [provided by RefSeq, Jul 2013] (NCBI Entrez Gene Database, 11156)
Link: http://www.ncbi.nlm.nih.gov/gene/11156
Set type: hub protein
Association: protein-hub protein associations from aggregated protein-protein interaction data
Measurement: association by data aggregation

Genes (107):
- ABCD3 (ATP binding cassette subfamily D member 3)
- AHSA1 (activator of HSP90 ATPase activity 1)
- AIFM1 (apoptosis inducing factor mitochondria associated 1)
- AP2S1 (adaptor related protein complex 2 subunit sigma 1)
- ARFGEF1 (ARF guanine nucleotide exchange factor 1)
- ATAD3A (ATPase family AAA domain containing 3A)
- ATP1A4 (ATPase Na+/K+ transporting subunit alpha 4)
- ATP1B3 (ATPase Na+/K+ transporting subunit beta 3)
- ATP2A2 (ATPase sarcoplasmic/endoplasmic reticulum Ca2+ transporting 2)
- ATP6V1H (ATPase H+ transporting V1 subunit H)
- ATXN10 (ataxin 10)
- BAG2 (BAG cochaperone 2)
- CCAR2 (cell cycle and apoptosis regulator 2)
- CDK2 (cyclin dependent kinase 2)
- CHP1 (calcineurin like EF-hand protein 1)
- CLPX (caseinolytic mitochondrial matrix peptidase chaperone subunit X)
- CNNM3 (cyclin and CBS domain divalent metal cation transport mediator 3)
- CNNM4 (cyclin and CBS domain divalent metal cation transport mediator 4)
- CUL2 (cullin 2)
- DDOST (dolichyl-diphosphooligosaccharide--protein glycosyltransferase non-catalytic subunit)
- DDX20 (DEAD-box helicase 20)
- DDX3X (DEAD-box helicase 3 X-linked)
- DNAAF5 (dynein axonemal assembly factor 5)
- DNAJA1 (DnaJ heat shock protein family (Hsp40) member A1)
- DNAJB11 (DnaJ heat shock protein family (Hsp40) member B11)
- DNAJC11 (DnaJ heat shock protein family (Hsp40) member C11)
- DPM1 (dolichyl-phosphate mannosyltransferase subunit 1, catalytic)
- ECPAS (Ecm29 proteasome adaptor and scaffold)
- EFTUD2 (elongation factor Tu GTP binding domain containing 2)
- EIF4G2 (eukaryotic translation initiation factor 4 gamma 2)
- EPPK1 (epiplakin 1)
- FANCI (FA complementation group I)
- FNTA (farnesyltransferase, CAAX box, subunit alpha)
- FNTB (farnesyltransferase, CAAX box, subunit beta)
- GBF1 (golgi brefeldin A resistant guanine nucleotide exchange factor 1)
- GCN1 (GCN1 activator of EIF2AK4)
- GEMIN4 (gem nuclear organelle associated protein 4)
- GGT7 (gamma-glutamyltransferase 7)
- GTF2I (general transcription factor IIi)
- HACD3 (3-hydroxyacyl-CoA dehydratase 3)
- HEATR1 (HEAT repeat containing 1)
- HEATR3 (HEAT repeat containing 3)
- HNRNPM (heterogeneous nuclear ribonucleoprotein M)
- HSD17B11 (hydroxysteroid 17-beta dehydrogenase 11)
- IPO11 (importin 11)
- IPO4 (importin 4)
- KIFBP (kinesin family binding protein)
- KRT77 (keratin 77)
- LRPPRC (leucine rich pentatricopeptide repeat containing)
- LTN1 (listerin E3 ubiquitin protein ligase 1)
- MAD2L1 (mitotic arrest deficient 2 like 1)
- MCM3 (minichromosome maintenance complex component 3)
- MCM7 (minichromosome maintenance complex component 7)
- MDN1 (midasin AAA ATPase 1)
- MMS19 (MMS19 cytosolic iron-sulfur assembly component)
- MSH2 (mutS homolog 2)
- MYO1B (myosin IB)
- MYO1C (myosin IC)
- NCAPG (non-SMC condensin I complex subunit G)
- NCDN (neurochondrin)
- NUBP2 (NUBP iron-sulfur cluster assembly factor 2, cytosolic)
- NUP188 (nucleoporin 188)
- NUP93 (nucleoporin 93)
- OAT (ornithine aminotransferase)
- OPA1 (OPA1 mitochondrial dynamin like GTPase)
- PCNA (proliferating cell nuclear antigen)
- PDCD6IP (programmed cell death 6 interacting protein)
- PDS5A (PDS5 cohesin associated factor A)
- PDXDC1 (pyridoxal dependent decarboxylase domain containing 1)
- POLD1 (DNA polymerase delta 1, catalytic subunit)
- PRPSAP1 (phosphoribosyl pyrophosphate synthetase associated protein 1)
- PSMD3 (proteasome 26S subunit, non-ATPase 3)
- PSPH (phosphoserine phosphatase)
- PTP4A3 (protein tyrosine phosphatase 4A3)
- RAB3GAP1 (RAB3 GTPase activating protein catalytic subunit 1)
- RAB3GAP2 (RAB3 GTPase activating non-catalytic protein subunit 2)
- SEC61A1 (SEC61 translocon subunit alpha 1)
- SEC63 (SEC63 protein translocation regulator)
- SLC3A2 (solute carrier family 3 member 2)
- SMAP1 (small ArfGAP 1)
- SMC2 (structural maintenance of chromosomes 2)
- SRPRB (SRP receptor subunit beta)
- SSR1 (signal sequence receptor subunit 1)
- SSR3 (signal sequence receptor subunit 3)
- SSR4 (signal sequence receptor subunit 4)
- STAT1 (signal transducer and activator of transcription 1)
- STRAP (serine/threonine kinase receptor associated protein)
- SURF4 (surfeit 4)
- TANGO6 (transport and golgi organization 6 homolog)
- TBC1D15 (TBC1 domain family member 15)
- TIMM23 (translocase of inner mitochondrial membrane 23)
- TMEM33 (transmembrane protein 33)
- TMEM41B (transmembrane protein 41B)
- TNPO2 (transportin 2)
- TNPO3 (transportin 3)
- TOMM22 (translocase of outer mitochondrial membrane 22)
- TTC27 (tetratricopeptide repeat domain 27)
- TTI1 (TELO2 interacting protein 1)
- TUBG2 (tubulin gamma 2)
- UBE3C (ubiquitin protein ligase E3C)
- UBE4A (ubiquitination factor E4A)
- UFL1 (UFM1 specific ligase 1)
- UNC45A (unc-45 myosin chaperone A)
- USO1 (USO1 vesicle transport factor)
- XPO5 (exportin 5)
- XPO7 (exportin 7)
- ZW10 (zw10 kinetochore protein)
